malate dehydrogenase (decarboxylating) (NAD+) activity
Dictyostelium discoideum, Gene Ontology annotations

Catalysis of the reaction: (S)-malate + NAD+ = pyruvate + CO2 + NADH.

Identifier: GO:0004471
Synonyms: malate dehydrogenase (oxaloacetate-decarboxylating) activity
Parent terms: is a malic enzyme activity; is a oxidoreductase activity, acting on the CH-OH group of donors, NAD or NADP as acceptor
Aspect: molecular function
Evidence codes: IBA biological aspect of ancestor

Genes annotated directly (1):
- malA (NADP malic enzyme): enables, IBA
